Organism: Homo sapiens
Source: Enrichr library DepMap WG CRISPR Screens Broad CellLines 2019
Set type: genes whose CRISPR knockout reduces the fitness of a cancer cell line
Resource: https://depmap.org/

Genes (349):
AAAS, ACSL3, ACTR5, ADNP, ADSS2, AGBL4, AHCYL1, AIMP1, AMD1, ANKRD11, ANKRD52, ANKS6, ANP32E, ANTXRL, ARHGEF28, ARHGEF5, ARID1A, ARPC5, ASCL5, ASF1B, ASS1, ATIC, ATXN10, ATXN7L3, AVPR1B,
B4GALT3, BCL2, BCL2A1, BCL2L2, BHLHE41, BMF, BOD1, BRAF, BRD2, BRD8, BRIP1, C16orf86, C1orf74, C8orf33, CAD, CAND1, CAPN9, CARS2, CASZ1, CBFB, CBLN1, CCDC182, CCL1, CCNE1, CCR5,
CDH26, CELF2, CENPO, CEP68, CERS2, CHD8, CHKA, CHTF18, CIAO2A, CLK2, COG6, COX20, CPAMD8, CPD, CPEB4, CR1L, CREBBP, CRYGC, CTBP2, CTC1, CTNNB1, CYFIP1, CYLD, CYP4F11, DARS2,
DCAF6, DENND2A, DIDO1, DNAH10, DNAJA1, DNAJB12, DNAJB6, DPF2, DPH1, DROSHA, DTHD1, DUSP5, E2F3, EAPP, EIF2AK4, EIF5AL1, EML2-AS1, EP300, EPC1, EPC2, ERCC4, ESPN, ESRRG, ETS2, ETV3,
ETV4, FAM135B, FAM219A, FBXO11, FBXO42, FBXW11, FBXW12, FBXW7, FCGR2B, FDFT1, FETUB, FH, FLT3, FLVCR1, FPGS, FRG1, GABPB1, GALNT14, GALNT2, GART, GFPT1, GOLGA6B, GOLGA6L10, GOLGA6L6, GOLGA8R,
GPATCH1, GPRIN2, GTF2H2, GTF2H5, H2BC15, HAPLN2, HK2, HLCS, HNRNPA0, HNRNPA2B1, HNRNPCL1, HYCC2, HYDIN, IGSF3, ILDR2, INS, INTS12, IPPK, IRS2, ITPK1, JMY, KDSR, KEAP1, KIF18B, KIF2C,
KLF16, KMT2D, KRTAP10-9, KRTAP15-1, KRTAP19-3, KRTAP19-8, KRTAP2-4, KRTAP9-8, LCE3A, LEO1, LIG1, LINC02875, LPGAT1, LRRC15, LSM10, LUC7L2, LYZL4, MAF, MAPK1, MBD3, MBNL1, MCRS1, MEAK7, MED24, MED25,
MED27, MEMO1, MGAT1, MIDN, MIMS1, MINDY2, MMP19, MPC2, MPZL1, MRPS28, MSRB1, MT2A, MTA2, MTCH2, MTRNR2L6, MYT1, NAMPT, NCLN, NCOA6, NDUFB7, NDUFB9, NDUFS3, NFATC2IP, NFKB2, NFYA,
NIPAL2, NMNAT1, NPIPB5, NSMCE4A, NXT1, OAZ1, OGA, OGDH, OPA1, OR10T2, OR2A4, OR2L5, OR2M5, OR2T2, OR6C6, OR7G2, OR7G3, OR8A1, PAGR1, PAICS, PALB2, PCIF1, PDCD6IP, PDE12, PDE8B,
PDZK1IP1, PEDS1, PFAS, PGBD2, PILRA, PMM2, POLQ, PRAMEF17, PRKAR1A, PRKAR2A, PRODH, PROX1, PSMD9, PSMF1, PSPC1, PTDSS1, PTMA, PTPRZ1, PTTG1, RAB10, RAB4A, RAC3, RBM15, RBM33, RBM34,
RBSN, RBX1, RFC1, RFFL, RFK, RIT1, RNASE13, RNASEH1, RNASEH2A, RPIA, RPL13A, RPS6KA1, RPS6KC1, RUNX1, SAMD4B, SATB2, SCRT1, SDHAF1, SEMA3F, SETD1B, SGCE, SIAH1, SIAH2, SLC1A5, SLC25A11,
SLC2A1, SLC35E2A, SLC38A2, SLC39A10, SMARCC1, SMARCD1, SMUG1, SOX9, SPAG6, SREK1, SRI, SRSF5, SSB, STK11, STK3, STT3B, SUPT20H, SUPT7L, SYT11, TADA1, TADA2B, TAF4, TAF5L, TAF6L, TAS2R38,
TATDN3, TBC1D3F, TBL1XR1, TBX3, TCF4, TCF7, TIGD1, TIPRL, TLX1NB, TMCO1, TMEM176A, TMEM183A, TMEM97, TOR1AIP2, TRIM49B, TRIP13, TRIT1, TRMT1L, TRPV6, TSC22D2, TWF1, UBE2C, UBE2K, UBE2Q1, UMPS,
USH1G, USP17L5, USP19, UXS1, VCPIP1, VPS37C, WAPL, WDR48, WDR83OS, XRCC1, YPEL1, ZBTB12, ZBTB7A, ZC3H13, ZFP57, ZMYM2, ZNF133, ZNF169, ZNF335, ZNF33B, ZNF384, ZNF658, ZNF695, ZZZ3

Gene set: DU4475
